Organism: Homo sapiens
Source: DSigDB
Evidence: text mining of abstracts

Genes named with it (1):
- FFAR1 (free fatty acid receptor 1): PMID 22428944, 22242551, 22242551, 22242551, 24900872, 24900210

Compound: hydrocinnamic acid
